positive regulation of RIG-I signaling pathway (GO:1900246)
Mus musculus, miEAA, GO Annotations indirect mature

microRNAs (14):
- mmu-miR-1264-3p
- mmu-miR-129-5p
- mmu-miR-134-5p
- mmu-miR-136-5p
- mmu-miR-17-5p
- mmu-miR-1938
- mmu-miR-223-3p
- mmu-miR-30e-5p
- mmu-miR-338-5p
- mmu-miR-340-5p
- mmu-miR-34b-5p
- mmu-miR-451a
- mmu-miR-541-5p
- mmu-miR-546
